GO term: dihydrofolate reductase activity
Species: Nakaseomyces glabratus CBS 138
Database: Gene Ontology annotations
Description: Catalysis of the reaction: 5,6,7,8-tetrahydrofolate + NADP+ = 7,8-dihydrofolate + NADPH + H+.
Identifier: GO:0004146
Synonyms: dihydrofolate reduction
Parent terms: is a oxidoreductase activity, acting on the CH-NH group of donors, NAD or NADP as acceptor
Aspect: molecular function
Evidence codes: IEA electronic annotation

Genes annotated directly (1):
- CAGL0L11044g: enables, IEA
